white sponge nevus
Homo sapiens, DISEASES (Jensen lab), knowledge channel; confidence from 1 to 5

A skin disease characterized by a defect in the normal process of keratinization of the mucosa.

Identifier: DOID:0050448
Synonyms: hereditary mucosal leukokeratoses; hereditary mucosal leukokeratosis; white sponge nevus of Cannon
Parent terms: is a Genetic Skin Diseases

Genes annotated directly (2):
- KRT4 (keratin 4): confidence 5, MedlinePlus
- KRT13 (keratin 13): confidence 5, MedlinePlus
